Organism: Homo sapiens
Source: Harmonizome dataset GO Biological Process Annotations 2023
Set type: biological process
Association: gene-biological process associations from curated gene annotations
Measurement: association by literature curation

Genes (24):
- ACTR2 (actin related protein 2)
- ACTR3 (actin related protein 3)
- ARPC1A (actin related protein 2/3 complex subunit 1A)
- ARPC1B (actin related protein 2/3 complex subunit 1B)
- ARPC2 (actin related protein 2/3 complex subunit 2)
- ARPC3 (actin related protein 2/3 complex subunit 3)
- ARPC4 (actin related protein 2/3 complex subunit 4)
- ARPC5 (actin related protein 2/3 complex subunit 5)
- ARPC5L (actin related protein 2/3 complex subunit 5 like)
- IQGAP2 (IQ motif containing GTPase activating protein 2)
- JMY (junction mediating and regulatory protein, p53 cofactor)
- LMOD1 (leiomodin 1)
- LMOD2 (leiomodin 2)
- LMOD3 (leiomodin 3)
- MAGEL2 (MAGE family member L2)
- SCIN (scinderin)
- TRIM27 (tripartite motif containing 27)
- WASH2P (WASP family homolog 2, pseudogene)
- WASH3P (WASP family homolog 3, pseudogene)
- WASH4P (WASP family homolog 4, pseudogene)
- WASH6P (WASP family homolog 6, pseudogene)
- WASHC1 (WASH complex subunit 1)
- WHAMM (WASP homolog associated with actin, golgi membranes and microtubules)
- WIPF3 (WAS/WASL interacting protein family member 3)

Gene list: actin nucleation
The initial step in the formation of an actin filament, in which actin monomers combine to form a new filament. Nucleation is slow relative to the subsequent addition of more monomers to extend the filament. (Gene Ontology, GO_0045010)
Link: http://amigo.geneontology.org/amigo/term/GO_0045010
